# pericentric heterochromatin

Organism: Dictyostelium discoideum
Source: Gene Ontology annotations
Aspect: cellular component
Evidence codes: IBA biological aspect of ancestor; IDA direct assay

Heterochromatin that is located adjacent to the CENP-A rich centromere 'central core' and characterized by methylated H3 histone at lysine 9 (H3K9me2/H3K9me3).

Genes annotated directly (3):
- hcpB (HP1-like protein): is active in, IBA | located in, IDA PMID:16524908
- hcpA (HP1-like protein): is active in, IBA | located in, IDA PMID:16524908
- hcpC (HP1-like protein): is active in, IBA

Identifier: GO:0005721
Synonyms: centric heterochromatin; centromeric heterochromatin
Parent terms: is a heterochromatin; part of chromosome, centromeric region
